GOBP_POSITIVE_REGULATION_OF_REPRODUCTIVE_PROCESS
Homo sapiens, MSigDB 2026.2.Hs, GO biological process

positive regulation of reproductive process

Exact source: GO:2000243

Members (68):
- ACVR1B (activin A receptor type 1B)
- ADAM7 (ADAM metallopeptidase domain 7)
- AGO2 (argonaute RISC catalytic component 2)
- ANKRD31 (ankyrin repeat domain 31)
- APELA (apelin receptor early endogenous ligand)
- BNC1 (basonuclin zinc finger protein 1)
- C1QBP (complement C1q binding protein)
- CACNA1H (calcium voltage-gated channel subunit alpha1 H)
- CCDC87 (coiled-coil domain containing 87)
- CCR6 (C-C motif chemokine receptor 6)
- CDC25A (cell division cycle 25A)
- CDC25B (cell division cycle 25B)
- CDC25C (cell division cycle 25C)
- CFAP69 (cilia and flagella associated protein 69)
- CIB1 (calcium and integrin binding 1)
- CITED2 (Cbp/p300 interacting transactivator with ED-rich tail 2)
- DEFB1 (defensin beta 1)
- DHX37 (DEAH-box helicase 37)
- EDNRB (endothelin receptor type B)
- FAM170B (family with sequence similarity 170 member B)
- GLRA1 (glycine receptor alpha 1)
- HYAL3 (hyaluronidase 3)
- INHBA (inhibin subunit beta A)
- INHBB (inhibin subunit beta B)
- INSR (insulin receptor)
- IQCF1 (IQ motif containing F1)
- IRGC (immunity related GTPase cinema)
- LHFPL2 (LHFPL tetraspan subfamily member 2)
- MAPK15 (mitogen-activated protein kinase 15)
- MEIOC (meiosis specific with coiled-coil domain)
- MEIOSIN (meiosis initiator)
- NPM2 (nucleophosmin/nucleoplasmin 2)
- NPR2 (natriuretic peptide receptor 2)
- NR5A1 (nuclear receptor subfamily 5 group A member 1)
- OOEP (oocyte expressed protein)
- OXT (oxytocin/neurophysin I prepropeptide)
- P2RY1 (purinergic receptor P2Y1)
- PGAM4 (phosphoglycerate mutase family member 4)
- PLA2G10 (phospholipase A2 group X)
- PLCB1 (phospholipase C beta 1)
- PRDM14 (PR/SET domain 14)
- PRDM9 (PR/SET domain 9)
- PRSS37 (serine protease 37)
- PRSS58 (serine protease 58)
- RAD51AP1 (RAD51 associated protein 1)
- RBM46 (RNA binding motif protein 46)
- REDIC1 (regulator of DNA class I crossover intermediates 1)
- RETN (resistin)
- RNASE10 (ribonuclease A family member 10 (inactive))
- SIRT2 (sirtuin 2)
- SMURF2 (SMAD specific E3 ubiquitin protein ligase 2)
- SOX9 (SRY-box transcription factor 9)
- SRY (sex determining region Y)
- STRA8 (stimulated by retinoic acid 8)
- SYDE1 (synapse defective Rho GTPase activating protein 1)
- TAC1 (tachykinin precursor 1)
- TAC3 (tachykinin precursor 3)
- TAC4 (tachykinin precursor 4)
- TACR1 (tachykinin receptor 1)
- TACR2 (tachykinin receptor 2)
- TACR3 (tachykinin receptor 3)
- TMPRSS12 (transmembrane serine protease 12)
- VEGFA (vascular endothelial growth factor A)
- WT1 (WT1 transcription factor)
- YTHDC2 (YTH N6-methyladenosine RNA binding protein C2)
- ZFPM2 (zinc finger protein, FOG family member 2)
- ZP3 (zona pellucida glycoprotein 3)
- ZP4 (zona pellucida glycoprotein 4)
